Set: PC(o-22:1(13Z)/20:4(8Z,11Z,14Z,17Z))
Species: Homo sapiens
Database: Harmonizome dataset HMDB Metabolites of Enzymes
Link: http://www.hmdb.ca/metabolites/HMDB13451
Set type: metabolite
Association: protein-metabolite associations by manual literature curation
Measurement: association by literature curation

Genes (44):
- PLA2G5 (phospholipase A2 group V)
- ATP8B1 (ATPase phospholipid transporting 8B1)
- PLD1 (phospholipase D1)
- ATP8B4 (ATPase phospholipid transporting 8B4 (putative))
- PLA2G2F (phospholipase A2 group IIF)
- PLSCR3 (phospholipid scramblase 3)
- LPCAT1 (lysophosphatidylcholine acyltransferase 1)
- PLA2G12A (phospholipase A2 group XIIA)
- ATP11B (ATPase phospholipid transporting 11B (putative))
- LCAT (lecithin-cholesterol acyltransferase)
- ATP10B (ATPase phospholipid transporting 10B (putative))
- PLA2G4A (phospholipase A2 group IVA)
- PLD2 (phospholipase D2)
- ATP8B3 (ATPase phospholipid transporting 8B3)
- ATP8A1 (ATPase phospholipid transporting 8A1)
- ATP10A (ATPase phospholipid transporting 10A (putative))
- PLA2G2A (phospholipase A2 group IIA)
- PLSCR5 (phospholipid scramblase family member 5)
- PLA2G2E (phospholipase A2 group IIE)
- PLSCR2 (phospholipid scramblase 2)
- LPCAT2 (lysophosphatidylcholine acyltransferase 2)
- LRAT (lecithin retinol acyltransferase)
- PLD4 (phospholipase D family member 4)
- CHPT1 (choline phosphotransferase 1)
- PLTP (phospholipid transfer protein)
- ATP8B2 (ATPase phospholipid transporting 8B2)
- ATP11C (ATPase phospholipid transporting 11C (ATP11C blood group))
- PLD3 (phospholipase D family member 3)
- PLA2G1B (phospholipase A2 group IB)
- PCTP (phosphatidylcholine transfer protein)
- ATP10D (ATPase phospholipid transporting 10D (putative))
- SGMS2 (sphingomyelin synthase 2)
- PLA2G2C (phospholipase A2 group IIC)
- LPCAT3 (lysophosphatidylcholine acyltransferase 3)
- ATP9A (ATPase phospholipid transporting 9A)
- PLSCR1 (phospholipid scramblase 1)
- ATP8A2 (ATPase phospholipid transporting 8A2)
- ATP11A (ATPase phospholipid transporting 11A)
- PLA2G10 (phospholipase A2 group X)
- PLSCR4 (phospholipid scramblase 4)
- SGMS1 (sphingomyelin synthase 1)
- CEPT1 (choline/ethanolamine phosphotransferase 1)
- PLA2G3 (phospholipase A2 group III)
- PLA2G2D (phospholipase A2 group IID)
